Gene set: RPMI-8226
Species: Homo sapiens
Database: Harmonizome dataset COSMIC Cell Line Gene CNV Profiles
Set type: cell line
Association: gene-cell line associations by copy number variation of gene across cell lines
Measurement: copy number variation by microarray

Low copy number (26):
- MIR5705 (microRNA 5705)
- HSD17B13 (hydroxysteroid 17-beta dehydrogenase 13)
- GYPA (glycophorin A (MNS blood group))
- GYPB (glycophorin B (MNS blood group))
- AMN (amnion associated transmembrane protein)
- CDC42BPB (CDC42 binding protein kinase beta)
- LINC00571 (long independently transcribed non-coding RNA 571)
- C9orf85 (chromosome 9 open reading frame 85)
- ABHD17B (abhydrolase domain containing 17B, depalmitoylase)
- TRAF3 (TNF receptor associated factor 3)
- IGLL5 (immunoglobulin lambda like polypeptide 5)
- FAF1 (Fas associated factor 1)
- CDKN2C (cyclin dependent kinase inhibitor 2C)
- IGHD (immunoglobulin heavy constant delta)
- LINC00221 (long independently transcribed non-coding RNA 221)
- OR2T34 (olfactory receptor family 2 subfamily T member 34)
- LINC00226 (long independently transcribed non-coding RNA 226)
- OR52N5 (olfactory receptor family 52 subfamily N member 5)
- MIR650 (microRNA 650)
- DIAPH2 (diaphanous related formin 2)
- ADAM6 (ADAM metallopeptidase domain 6 (pseudogene))
- OR2T11 (olfactory receptor family 2 subfamily T member 11)
- OR2T10 (olfactory receptor family 2 subfamily T member 10)
- CFHR1 (complement factor H related 1)
- CFHR3 (complement factor H related 3)
- OR52N1 (olfactory receptor family 52 subfamily N member 1)
